# negative regulation of protection from non-homologous end joining at telomere

Organism: Mus musculus
Source: Gene Ontology annotations
Aspect: biological process
Evidence codes: IEA electronic annotation; IMP mutant phenotype; ISO sequence orthology

Any process that stops, prevents or reduces the frequency, rate or extent of protection from non-homologous end joining at telomere.

Genes annotated directly (2):
- Ercc1 (excision repair cross-complementing rodent repair deficiency, complementation group 1): involved in, IMP PMID:14690602; IEA; ISO
- Ercc4 (excision repair cross-complementing rodent repair deficiency, complementation group 4): involved in, IMP PMID:14690602; IEA; ISO

Complexes and other annotated entities (1):
- Ercc1-Xpf endonuclease complex: involved in, IMP PMID:14690602

Identifier: GO:1905765
Synonyms: down regulation of protection from NHEJ-mediated telomere fusion; down regulation of protection from non-homologous end joining at telomere; down-regulation of protection from NHEJ-mediated telomere fusion; down-regulation of protection from non-homologous end joining at telomere; downregulation of protection from NHEJ-mediated telomere fusion; downregulation of protection from non-homologous end joining at telomere
Parent terms: is a negative regulation of telomere capping; is a negative regulation of telomere maintenance in response to DNA damage; is a regulation of protection from non-homologous end joining at telomere
Regulates: negatively regulates protection from non-homologous end joining at telomere
